# FENRETINIDE

Organism: Homo sapiens
Source: DSigDB
Evidence: text mining of abstracts

Genes named with it (8):
- ABCA1 (ATP binding cassette subfamily A member 1): PMID 24549326, 24253178, 21072519, 21241664, 22502731, 23139430
- CASP3 (caspase 3): PMID 22387538, 21622882, 24253178, 21723035, 23314735, 19912993
- GET3 (guided entry of tail-anchored proteins factor 3, ATPase): PMID 21543327, 20628055, 22061047, 22474281, 22474281
- INS (insulin): PMID 21591606, 22162577, 22382323, 22474281, 21225019
- MMP9 (matrix metallopeptidase 9): PMID 22488409, 23953690, 23953690, 23792118, 20702613
- NGFR (nerve growth factor receptor): PMID 24253178, 24253178, 23314735, 23314735, 20877355
- POLR2D (RNA polymerase II subunit D): PMID 24835984, 24835984, 21365528, 22637576, 23211825, 23211825
- TP53 (tumor protein p53): PMID 20841487, 20841487, 24009836, 20702613, 21878749
